Organism: Aspergillus nidulans FGSC A4
Source: Gene Ontology annotations
Aspect: biological process
Evidence codes: IBA biological aspect of ancestor; IEA electronic annotation

Genes annotated directly (1):
- cyn1: involved in, IBA; IEA

GO term: cyanate catabolic process
The chemical reactions and pathways resulting in the breakdown of cyanate, NCO-, the anion of cyanic acid.
Identifier: GO:0009440
Synonyms: cyanate breakdown; cyanate catabolism; cyanate degradation
Parent terms: is a catabolic process
